Organism: Mus musculus
Source: miEAA, GO Annotations indirect mature

microRNAs (10):
mmu-miR-1192 mmu-miR-129-5p mmu-miR-1971 mmu-miR-1981-5p mmu-miR-466q mmu-miR-495-3p mmu-miR-590-3p mmu-miR-669n mmu-miR-742-3p mmu-miR-758-3p

microRNA set: positive regulation of maintenance of mitotic sister chromatid cohesion (GO:0034184)
